Organism: Mus musculus
Source: Mouse Genome Informatics, Mammalian Phenotype annotations of single-gene genotypes

Genes whose perturbation gives this phenotype (1):
- Scd1 (stearoyl-Coenzyme A desaturase 1): Scd1<ab-2J>/Scd1<ab-2J> PMID:10854228

Further genes annotated to more specific terms (6):
- Bmal1 (basic helix-loop-helix ARNT like 1)
- Hr (Hr, lysine demethylase and nuclear receptor corepressor)
- Hsd3b6 (hydroxy-delta-5-steroid dehydrogenase, 3 beta- and steroid delta-isomerase 6)
- Soat1 (sterol O-acyltransferase 1)
- Tgfa (transforming growth factor alpha)
- Twist2 (twist basic helix-loop-helix transcription factor 2)

Phenotype: small Meibomian gland
decreased size of the meibum-secreting modified lobulated sebaceous glands located at the rim of the eyelids inside the tarsal plate
Identifier: MP:0013388
Synonyms: decreased meibomian gland size; decreased tarsal gland size; reduced meibomian gland size; reduced tarsal gland size; small tarsal gland
Parent terms: is a abnormal Meibomian gland morphology
Child terms with annotated genes: Meibomian gland atrophy (5); Meibomian gland hypoplasia (2)
